mmu-miR-421-3p
Mus musculus, RegNetwork

Targets (434):
1700102P08Rik, 2510039O18Rik, 4931414P19Rik, 9030619P08Rik, Acaca, Adgrb3, Adgre4, Adm, Ado, Agps, AI593442, AI597468, Aim1, Akirin2, Ankmy2, Ankrd13c, Ankrd17, Anks1b, Ap3d1, Apcdd1, Ar, Arb2a, Arglu1, Arhgap12, Arhgap26,
Arhgef9, Arid1b, Arid2, Arid4b, Arl4a, Armc8, Arx, Ash1l, Atad2b, AU022751, AW554918, Bach2, Banf1, BC017612, BC030336, BC031353, Bcl11b, Bcl7a, Bclaf3, Bcor, Bmf, Boc, Brd10, Btbd10, Btbd3,
Btg2, Calca, Camk2d, Camta1, Caprin1, Capza1, Casd1, Casp2, Cav1, Ccdc122, Ccl7, Ccne1, Cdc25b, Cenpf, Cep15, Cep192, Chd2, Chgb, Chsy3, Chtop, Cmpk2, Cnot4, Cnot7, Col12a1, Col15a1,
Col19a1, Colgalt2, Cops3, Cops7a, Coq10b, Cpne4, Cpsf6, Crebzf, Crtac1, Cs, Csnk2a2, Ctdspl2, Ctxn3, Cul4b, Cx3cr1, Cyp46a1, Cyrib, D5Ertd579e, Dcbld1, Dctn2, Dda1, Ddit4l, Ddx3x, Det1, Dexi,
Dgkb, Dhdds, Dld, Dleu7, Dlx3, Dmrtc1c1, Dnah6, Dnaja2, Dnajc27, Dnm3, Dock4, Dpysl2, Dtl, Dusp10, Dusp16, Dynlt4, E2f8, Efnb3, Eif2s2, Eif3c, Elavl2, Elavl4, Elmod1, Enox2, Eps8,
Etfa, Etnk1, Ets1, Exo5, Eya1, Fabp5, Fam120a, Fam243, Fancl, Far1, Fbxl16, Fchsd2, Fcrla, Fermt2, Fgf10, Fgf13, Fmn2, Fnbp1l, Fndc3b, Frk, Frmpd4, Fubp1, Fzd3, Gad1, Gadd45a,
Galnt12, Gan, Glmp, Gm5784, Gm773, Gna12, Gnaq, Gpbp1l1, Gramd2b, Gria4, Grk2, Grm8, Grp, Gse1, Gspt1, Gtse1, Hdc, Herpud1, Hk1, Hmg20a, Hnrnpa1, Hnrnpdl, Hnrnph1, Hnrnpul2, Hoxa5,
Hprt1, Hsd17b6, Hsf2, Hycc2, Ifi203, Ifi44, Il19, Inmt, Ipo5, Irx3, Jmjd1c, Kat6a, Kbtbd7, Kdm5b, Kif3c, Klf6, Klhl13, Kras, Larp4b, Leap2, Lhx9, Lin28a, Lonrf3, Lrrc3b, Lrrc4,
Lrrc51, Lrrc57, Lrriq3, Luc7l3, Lurap1l, Ly6c1, Mab21l2, Mafb, Mag, Maged1, Matr3, Mecp2, Mef2a, Mef2c, Megf11, Meis2, Mgat4a, Mllt6, Mob4, Morc3, Mrps24, Msantd3, Mss51, Mta1, Mtf1,
Mtor, Mxi1, Myh10, Myo5a, Naa60, Nckap5l, Ncs1, Ndfip1, Nell1, Nfatc2ip, Nfia, Nfib, Ngrn, Nin, Nipbl, Nisch, Nme6, Nox4, Nr1d2, Nras, Onecut2, Otoa, Otud4, Pabir2, Pafah1b1,
Palmd, Pank2, Pappa, Pcbp2, Pcdh17, Pcdha10, Pcdha11, Pcdha12, Pcdha9, Pcdhac1, Pcdhac2, Pcsk5, Pcsk6, Pde4b, Pdgfra, Pex7, Pgm3, Phldb2, Phox2b, Picalm, Piga, Pim2, Plch2, Plet1, Plgrkt,
Plk2, Pls3, Plscr1l1, Pou5f1, Ppargc1b, Ppm1e, Ppp1cc, Ppp1r3c, Ppp2r2c, Ppp3r1, Ppp4r2, Ppp4r3a, Pramel26, Prcc, Primpol, Prkaa2, Prkd1, Prl2c3, Prlr, Prtg, Prx, Ptgfr, Ptpn2, Ptprk, Qdpr,
Qki, Qprt, Rab29, Rab5if, Rapgef2, Rasa1, Rbm14, Rcor3, Rdx, Rfx3, Rfx7, Rgr, Rhobtb1, Rnf44, Rnps1, Rsbn1l, Runx1t1, Samd5, Sbk1, Scg2, Scn2a, Scp2d1, Sec11c, Sec14l1, Sephs1,
Serpine2, Sertad4, Setd2, Setdb1, Sgip1, Sik3, Sirpa, Skida1, Slc12a5, Slc16a13, Slc18a2, Slc25a24, Slc25a3, Slc31a2, Slc44a1, Slc46a3, Slc4a4, Sltm, Smad2, Snap25, Snap91, Snrnp70, Snx12, Sohlh2, Sorbs2,
Sox3, Sp3, Sp8, Spats2l, Spcs2, Spmip3, Spry1, Srrm1, Srsf1, Srsf10, Srsf5, Srsf7, Ssr2, St8sia2, Suz12, Svil, Syn2, Synj1, Synj2, Taf1, Tbc1d1, Tceal9, Tceanc2, Tesk2, Tex261,
Thap11, Timp2, Tmem161b, Tmem183a, Tmem239, Tmtc4, Tnfaip8l3, Tnfrsf18, Tnfsf11, Tomm70a, Tox, Trim37, Trmt112, Trp53bp1, Tsc22d3, Tsen34, Tsn, Tspan33, Ttbk2, Tulp4, Uba7, Ube2b, Ube2g1, Ube2k, Uevld,
Uqcrfs1, Usf2, Usp12, Usp7, Vasn, Vat1l, Vezf1, Vmp1, Vps41, Vtn, Wapl, Washc3, Wdr44, Wipi2, Wsb1, Xiap, Xrcc4, Yipf7, Ythdc2, Ythdf1, Ywhah, Zbtb10, Zbtb18, Zc3h12a, Zc3h7a,
Zcchc14, Zfp219, Zfp280d, Zfp462, Zfp516, Zfp606, Zfp654, Zfta, Zic3
